ZSCAN1 (zinc finger and SCAN domain containing 1)
Homo sapiens, ChEA3 tissue library, lymphatic

Content: genes co-expressed with the factor in samples of this tissue

Co-expressed genes (300):
HNRNPLP2, BAG6, FZD2, RP11-478C6.6, NUDT11, NT5DC2, IGHV1OR16-1, MDK, PRPF19, RP11-613E4.5, IFNA1, KHSRP, CENPVL3, PKN3, NEUROG3, IGHV1OR15-9, CSNK1E, DAP, IFNA13, GUCA1A, SCAF1, HLA-DQA2, HNRNPDLP4, U2AF2, VARS1,
ANKRD13B, BTNL9, E2F1, SOX12, GNB1, PSMD3, IFNA6, HLA-DRB9, BAP1, RP11-478C6.5, COL27A1, PLXNA1, RING1, ARSI, CHMP4B, TNPO2, SENP3, CENPVL1, RP11-141O19.1, LLNLF-191C12.1, AJ239321.3, ICAM5, RAD23B, MLLT1, MAGED2,
SPINDOC, PTBP1, CLEC17A, NFATC4, PRRC2A, PPM1J, HNRNPA0, COLGALT1, TRIM28, NAB2, MAGED1, HPCAL1, ZNF512B, CARM1, CPXM1, MTCH1, HLA-DRB1, ZDHHC8, ASMT, AFG3L2, KIF7, CHTF18, ALDH5A1, GSTM3P1, AGPAT1,
TBC1D1, CYCSP10, LINC03040, PLAC8L1, WDR5, LSS, PRRT4, RP11-640N20.1, DVL3, ATF5, STRN4, RP11-34P13.16, IL12A, GPC1, SCRIB, MRC2, ZYX, HDGF, ZNF768, PIK3R2, ATAD3A, CCDC8, HNRNPL, STMN3, SLC16A8,
MIB2, RP11-585F1.8, PARP3, SPATA25, ZNF603P, KHDRBS1, ENC1, ZFAND3, ADAMTS7, PRR18, MARVELD1, VARS2, RCN3, SRF, RP11-22B23.2, RFNG, HESX1, PARP10, CLEC11A, GRN, SH3GLB2, CDH24, GRHPR, CTB-50L17.10, MEN1,
PRSS36, UBE2E2, YBX2, CAD, SHISA7, CTD-2331H12.5, RP11-529A4.7, DLST, CST3, INPPL1, H1-0, VPS37D, PLEKHG4, LYZ, WDR6, CUL7, NFE2L1, SUMO2P19, SLC29A1, RP9P, EMILIN3, BNIP3P11, LRRC10B, PABPC1L, PTOV1,
MEIS3P2, GTPBP2, IGLV1-51, LETM1P2, TMEM129, UBAC1, PJVK, ZNF703, RP11-242D8.2, PHYHD1, IMPDH2, NAT14, COL11A2, PRKCSH, NELFB, HNRNPD, PDXP, NPLOC4, EIF5A, UBXN6, SPG21, PHF21B, PSD2, ARMCX2, BMP1,
TRIP6, WIZ, LARP1, BCL2L11, HNRNPAB, BEX3, RP11-485M7.1, MED25, LAMA5, KIAA2013, SLBP, CHCHD6, TAS1R1, PBX2, SDF4, CCDC106, EMILIN1, OMP, CXXC5, ARFGAP1, SNRNP70, EVA1B, AKR7A2, TELO2, RXRB,
EXTL2, HMGA1, FZD1, RP11-810K23.7, ILRUN, NCLN, CFAP184, CTD-3162L10.5, GNB2, CAPN11, TMEM259, BOP1, COPG2, C8orf82, MLLT10P2, DKKL1, SYMPK, SLC2A4RG, RABL6, PRRT1, EN2, FADS3, PI4K2B, SERPINE2, ZNF598,
TSSK5P, AGRN, HMG20B, GNL1, TRAF4, MBD3, C1QTNF4, PTDSS2, HSF1, DVL2, KMT5A, SMARCD1, TAF6L, UCHL1, RTN4, PDLIM7, PPT2, DUSP5P1, RP13-685P2.7, HLA-DRB3, AHDC1, RP11-677M14.5, PCED1A, HSPB1P2, ELOVL3,
C19orf81, ZNF732, MARCKSL1, GPSM1, CATSPERQ, RP11-242D8.3, LL0XNC01-240C2.1, KAT2A, RP1-151B14.9, PHC2, CNOT12, DLX2, CCHCR1, GRINA, BRI3, MINK1, RP11-168A11.4, SCAMP4, CPSF1, UBQLN4, RCCD1, MAP2K2, TSKS, ZSCAN18, PABPN1,
ENTR1, SMG5, CUEDC1, SPX, UBE2Z, SGTA, DBN1, PPP3R1, LTBP3, ITGB5, ZC3H7B, C1GALT1C1L, PPP2CB, IRAK1, CYB561A3, TMEM263, HNRNPUL2-BSCL2, RFPL4AP1, GSK3A, MBD1, MAF1, FRS3, TMEM198, UPF1, INF2
